# decreased brain ependyma motile cilium number

Organism: Mus musculus
Source: Mouse Genome Informatics, Mammalian Phenotype annotations of single-gene genotypes

reduced number of the tiny, motile hair-like projections from the epithelial cells that line the ventricles in the brain, which beat in concert to move cerebrospinal fluid

Genes whose perturbation gives this phenotype (7):
- Arl6 (ADP-ribosylation factor-like 6): Arl6<tm2Vcs>/Arl6<tm2Vcs> PMID:22139371
- Bbs7 (Bardet-Biedl syndrome 7): Bbs7<tm1Vcs>/Bbs7<tm1Vcs> PMID:23572516
- Cfap70 (cilia and flagella associated protein 70): Cfap70<em1Chnsr>/Cfap70<em1Chnsr> PMID:37352829
- Cwh43 (cell wall biogenesis 43 C-terminal homolog): Cwh43<em1Mdj>/Cwh43<em1Mdj> PMID:33459505; Cwh43<em1Mdj>/Cwh43<em2Mdj> PMID:33459505
- Jhy (junctional cadherin complex regulator): Jhy<Tg(Dlk1-lacZ)#aJvs>/Jhy<Tg(Dlk1-lacZ)#aJvs> PMID:23906841
- Pfdn5 (prefoldin 5): Pfdn5<nmf5a>/Pfdn5<nmf5a> PMID:20956523
- Trip6 (thyroid hormone receptor interactor 6): Trip6<tm1.2Pher>/Trip6<tm1.2Pher> PMID:34620853

Further genes annotated to more specific terms (4):
Ulk4, Gmnc, Cfap54, Foxj1

Identifier: MP:0030966
Synonyms: decreased brain ependyma motile cilia number; decreased brain ventricle motile cilia number; decreased brain ventricle motile cilium number; reduced brain ependyma motile cilia number; reduced brain ependyma motile cilium number; reduced brain ventricle motile cilia number
Parent terms: is a abnormal brain ependyma motile cilium morphology
Child terms with annotated genes: absent brain ependyma motile cilia (4)
